Organism: Homo sapiens
Source: Gene Ontology annotations
Aspect: molecular function
Evidence codes: EXP inferred from experiment; IBA biological aspect of ancestor; IDA direct assay; IEA electronic annotation; IMP mutant phenotype

Genes annotated directly (1):
- ATAT1: enables, IMP PMID:20829795; IDA PMID:23071314; EXP PMID:23110214; IDA PMID:24846647; 3 more

GO term: tubulin N-acetyltransferase activity
Catalysis of the reaction: acetyl-CoA + (alpha-tubulin) L-lysine = CoA + (alpha-tubulin) N6-acetyl-L-lysine. In most organisms it acetylates L-lysine at position 40 of alpha- tubulin.
Identifier: GO:0019799
Parent terms: is a protein-lysine-acetyltransferase activity
